Organism: Caenorhabditis elegans
Source: WormBase anatomy annotations

Genes expressed here (2):
- lin-12 (lin-12/Notch intracellular domain): WBPaper00044842
- sem-2 (Transcription factor sem-2): WBPaper00038130

Structure: M.vlpaaap
post-embryonic cell of pedigree M.vlpaaap
Identifier: WBbt:0007187
Parent terms: is a post-embryonic cell
